PMC4298213 F1
Homo sapiens, Enrichr library PFOCR Pathways 2023

Study: PMC4298213
Set type: genes read from a pathway figure of a published paper
Resource: https://pfocr.wikipathways.org/

Genes (9):
GOT2 HEXA MDH2 PC PCX PGD PGLS SDHD TREH
